Relations of Homo sapiens SLC36A1 in MSigDB transcription factor motif sets, through Pathway Commons

SLC36A1 has its expression controlled by ARNT; ELK1; MYC; SREBF1.